# mouth disease

Organism: Rattus norvegicus
Source: Rat Genome Database disease ontology annotations
Further genes annotated only to more specific terms: 1132
Evidence codes: IEP expression pattern; ISO sequence orthology

A gastrointestinal system disease that is located in the mouth.

Genes annotated directly (13):
- Brca1 (BRCA1, DNA repair associated): ISO from CTD PMID:17682004
- Chaf1a (chromatin assembly factor 1 subunit A): ISO from CTD PMID:17682004
- Chaf1b (chromatin assembly factor 1 subunit B): ISO from CTD PMID:17682004
- Crp (C-reactive protein): IEP PMID:21625744
- Cyp26b1 (cytochrome P450, family 26, subfamily b, polypeptide 1): ISO from CTD PMID:17682004
- Ddit4 (DNA-damage-inducible transcript 4): ISO from CTD PMID:17682004
- Dnaja1 (DnaJ heat shock protein family (Hsp40) member A1): ISO from CTD PMID:17682004
- Fancg (FA complementation group G): ISO from CTD PMID:17682004
- Fgfr1 (Fibroblast growth factor receptor 1): treatment, IEP PMID:14699553
- Gdf15 (growth differentiation factor 15): ISO from CTD PMID:17682004
- Gss (glutathione synthetase): ISO from CTD PMID:17682004
- Hspa14 (heat shock protein family A (Hsp70) member 14): ISO from CTD PMID:17682004
- Ptgs2 (prostaglandin-endoperoxide synthase 2): ISO from CTD PMID:17682004

Identifier: DOID:403
Synonyms: mouth diseases
Parent terms: is a sensory system disease; is a gastrointestinal system disease; is a Stomatognathic Diseases
Child terms with annotated genes: oral cavity carcinoma in situ (1); dental radicular dysplasia (1); mucositis (18); salivary gland disease (188); tooth disease (240); tongue disease (125); Behcet's disease (75); oral candidiasis (8); facial nerve disease (71); facial hemiatrophy (4); periodontal disease (213); oral submucous fibrosis (21); Mouth Abnormalities (306); Oral Lichen Planus (18); Oral Ulcer (7); Hemifacial Spasm (1); Oral Manifestations (1); Edentulous Mouth (2); Mouth Neoplasms (259); lip disease (350); stomatitis (67); oral mucosa leukoplakia (18)
